# decreased frequency of protein localization to Cdr2 medial cortical node complex during intermittent localization to Cdr2 medial cortical node complex

Organism: Schizosaccharomyces pombe
Source: PomBase single-locus phenotype annotations

A cellular process phenotype observed in the vegetative growth phase of the life cycle in which a protein that is normally localized intermittently to the Cdr2 medial cortical node complex is associated with the complex less frequently than normal.

Genes whose perturbation gives this phenotype (1):
- cdr2 (serine/threonine protein kinase Cdr2): cdr2-E177A (amino_acid_mutation, Not assayed or wild type, microscopy) PMID:29514920

Identifier: FYPO:0006611
Synonyms: decreased frequency of protein localization to Cdr2 medial cortical node complex during intermittent localization to Cdr2 medial cortical node complex during vegetative growth; decreased frequency of protein localization to Cdr2 medial cortical node complex during transient localization to Cdr2 medial cortical node complex; reduced frequency of protein localization to Cdr2 medial cortical node complex during intermittent localization to Cdr2 medial cortical node complex
Parent terms: is a abnormal intermittent protein localization to Cdr2 medial cortical node complex
